phosphatidate phosphatase activity
Macaca mulatta, Gene Ontology annotations

Catalysis of the reaction: a 1,2-diacylglycerol 3-phosphate + H2O = a 1,2-diacyl-sn-glycerol + phosphate.

Identifier: GO:0008195
Synonyms: phosphatidate phosphohydrolase activity
Parent terms: is a lipid phosphatase activity
Aspect: molecular function
Evidence codes: IBA biological aspect of ancestor; IEA electronic annotation

Genes annotated directly (2):
- PLPP5 (phospholipid phosphatase 5): enables, IBA; IEA
- LPIN3 (lipin 3): enables, IBA; IEA

Genes annotated directly: enables, IEA (4):
PLPP4, PLPP2, PLPP6, MIER2

Genes annotated directly: enables, IEA; IBA (4):
- PLPP3 (phospholipid phosphatase 3)
- LPIN2 (lipin 2)
- PLPP1 (phospholipid phosphatase 1)
- LPIN1 (lipin 1)

Genes annotated directly: enables, IBA (5):
PLPPR1 PLPPR3 PLPPR4 PLPPR5 PLPPR2
